visceral motor neuron differentiation
Homo sapiens, Harmonizome dataset GO Biological Process Annotations 2025

The process in which neuroepithelial cells in the neural tube acquire specialized structural and/or functional features of visceral motor neurons. Visceral motor neurons innervate glandular targets and are responsible for transmission of motor impulses from the brain to the periphery. Differentiation includes the processes involved in commitment of a cell to a specific fate. (Gene Ontology, GO_0021524)

Link: http://amigo.geneontology.org/amigo/term/GO:0021524
Set type: biological process
Association: gene-biological process associations from curated gene annotations
Measurement: association by literature curation

Genes (1):
TBX20
